Organism: Homo sapiens
Source: Gene Ontology annotations
Aspect: biological process
Evidence codes: ISS sequence or structural similarity

Genes annotated directly (1):
- TBX1 (T-box transcription factor 1): involved in, ISS

Further genes annotated to more specific terms (56):
- ACTC1 (actin alpha cardiac muscle 1)
- ANKRD1 (ankyrin repeat domain 1)
- BMP10 (bone morphogenetic protein 10)
- BMP2 (bone morphogenetic protein 2)
- BMPR1A (bone morphogenetic protein receptor type 1A)
- COL3A1 (collagen type III alpha 1 chain)
- DLL4 (delta like canonical Notch ligand 4)
- DSP (desmoplakin)
- EDNRA (endothelin receptor type A)
- EFEMP2 (EGF-like fibulin extracellular matrix protein 2)
- ENG (endoglin)
- FGFR2 (fibroblast growth factor receptor 2)
- FKBP1A (FKBP prolyl isomerase 1A)
- FOXH1 (forkhead box H1)
- HAND1 (heart and neural crest derivatives expressed 1)
- HEY2 (hes related family bHLH transcription factor with YRPW motif 2)
- ISL1 (ISL LIM homeobox 1)
- LRP2 (LDL receptor related protein 2)
- MED1 (mediator complex subunit 1)
- MIR143 (microRNA 143)
- MIR145 (microRNA 145)
- MIR195 (microRNA 195)
- MYBPC3 (myosin binding protein C3)
- MYH6 (myosin heavy chain 6)
- MYH7 (myosin heavy chain 7)
- MYL11 (myosin light chain 11)
- MYL2 (myosin light chain 2)
- MYL3 (myosin light chain 3)
- MYLK (myosin light chain kinase)
- MYLK2 (myosin light chain kinase 2)
- NKX2-5 (NK2 homeobox 5)
- NOG (noggin)
- NOTCH1 (notch receptor 1)
- NRG1 (neuregulin 1)
- PKP2 (plakophilin 2)
- POU4F1 (POU class 4 homeobox 1)
- PROX1 (prospero homeobox 1)
- RBPJ (recombination signal binding protein for immunoglobulin kappa J region)
- RYR2 (ryanodine receptor 2)
- S1PR1 (sphingosine-1-phosphate receptor 1)
- SHOX2 (SHOX homeobox 2)
- SMAD4 (SMAD family member 4)
- SMAD7 (SMAD family member 7)
- TBX20 (T-box transcription factor 20)
- TCAP (titin-cap)
- TGFB1 (transforming growth factor beta 1)
- TGFB2 (transforming growth factor beta 2)
- TGFBR1 (transforming growth factor beta receptor 1)
- TGFBR3 (transforming growth factor beta receptor 3)
- TNNC1 (troponin C1, slow skeletal and cardiac type)
- TNNI3 (troponin I3, cardiac type)
- TNNT2 (troponin T2, cardiac type)
- TPM1 (tropomyosin 1)
- TTN (titin)
- ZFPM1 (zinc finger protein, FOG family member 1)
- ZFPM2 (zinc finger protein, FOG family member 2)

GO term: muscle organ morphogenesis
The process in which the anatomical structures of muscle are generated and organized.
Identifier: GO:0048644
Parent terms: is a animal organ morphogenesis; part of muscle organ development
Child terms with annotated genes: muscle tissue morphogenesis (57)
